Set: negative regulation of map kinase activity
Species: Homo sapiens
Database: Harmonizome dataset GO Biological Process Annotations 2015
Description: Any process that stops, prevents, or reduces the frequency, rate or extent of MAP kinase activity. (Gene Ontology, GO_0043407)
Link: http://amigo.geneontology.org/amigo/term/GO:0043407
Set type: biological process

Genes (74):
ADIPOQ, AIDA, APOE, BMP4, BMP7, CAV1, CAV3, CBLC, CD300A, DAB2IP, DNAJA1, DUSP1, DUSP10, DUSP14, DUSP16, DUSP18, DUSP19, DUSP2, DUSP21, DUSP22, DUSP3, DUSP4, DUSP5, DUSP6, DUSP7,
DUSP8, DUSP9, GBA1, GPS1, GPS2, GSK3B, GSTP1, HIPK3, HMGCR, HYAL2, IL1B, INPP5K, IRAK3, LAX1, LYN, MAPK8IP1, MBIP, NF1, NUP62, PAQR3, PDCD4, PPP2CA, PPP2R1A, PRKCA, PRKCD,
PTPN1, PTPN6, PTPRJ, RGS14, RGS2, RGS3, RGS4, SERPINB3, SFRP1, SFRP2, SFRP5, SMPD1, SORL1, SPRED1, SPRED2, SPRED3, SPRY1, SPRY2, SPRY4, STK38, TP73, TSC2, UCHL1, ZNF675
